Organism: Rattus norvegicus
Source: Gene Ontology annotations
Aspect: biological process
Evidence codes: IEA electronic annotation; ISO sequence orthology

Genes annotated directly (1):
- Carnmt1: involved in, IEA; ISO

Further genes annotated to more specific terms (1):
Carns1

GO term: carnosine metabolic process
The chemical reactions and pathways involving the dipeptide beta-alanyl-L-histidine (carnosine).
Identifier: GO:0035498
Synonyms: carnosine metabolism
Parent terms: is a amino acid metabolic process; is a carboxylic acid metabolic process
Child terms with annotated genes: carnosine biosynthetic process (1)
